Organism: Homo sapiens
Source: Orphanet rare diseases and associated genes

Associated genes (1):
- NF1 (neurofibromin 1): disease-causing germline mutation(s), PMID:34012067

Disease: Mosaic neurofibromatosis type 1
A rare mosaic form of neurofibromatosis type 1 (NF1) characterized by findings typical of NF1, namely multiple café-au-lait macules (CALMs), cutaneous neurofibromas, skinfold freckling/lentiginous macules, iris Lisch nodules and tumors of the nervous system. Mosaic form is caused by postzygotic pathogenic variants in NF1-gene. In mosaic NF1 the allelic/tissue distribution of the pathogenic NF1-variant clearly suggests mosaicsm and/or the distribution of CALMs and cutaneous neurofibromas is segmental. The phenotype can be milder than in NF1.
Identifier: ORPHA:634461
Parent terms: is a Neurofibromatosis/schwannomatosis
